# Hypokinesia

Organism: Homo sapiens
Source: Rat Genome Database disease ontology annotations
Evidence codes: EXP inferred from experiment; IAGP association of genotype and phenotype

Slow or diminished movement of body musculature. It may be associated with BASAL GANGLIA DISEASES; MENTAL DISORDERS; prolonged inactivity due to illness; and other conditions.

Genes annotated directly (28):
- HPD (4-hydroxyphenylpyruvate dioxygenase): IAGP from ClinVar PMID:32581362
- GCH1 (GTP cyclohydrolase 1): EXP from CTD PMID:17368676
- KCND3 (potassium voltage-gated channel subfamily D member 3): IAGP from ClinVar PMID:25741868
- FITM2 (fat storage inducing transmembrane protein 2): IAGP from ClinVar
- RLIM (ring finger protein, LIM domain interacting): IAGP from ClinVar PMID:25741868
- CDK5RAP2 (CDK5 regulatory subunit associated protein 2): IAGP from ClinVar PMID:25741868
- OPRL1 (opioid related nociceptin receptor 1): EXP from CTD PMID:20950413
- MT-ND4 (mitochondrially encoded NADH dehydrogenase 4): IAGP from ClinVar PMID:14581685
- CEP290 (centrosomal protein 290): IAGP from ClinVar PMID:25741868
- UNC80 (unc-80 subunit of NALCN channel complex): IAGP from ClinVar
- AFG3L2 (AFG3 like matrix AAA peptidase subunit 2): IAGP from ClinVar PMID:20725928
- PLA2G6 (phospholipase A2 group VI): IAGP from ClinVar PMID:18414213
- PAPSS1 (3'-phosphoadenosine 5'-phosphosulfate synthase 1): IAGP from ClinVar
- SYNJ1 (synaptojanin 1): IAGP from ClinVar PMID:23804563
- KMT2B (lysine methyltransferase 2B): IAGP from ClinVar PMID:25741868
- RTN4IP1 (reticulon 4 interacting protein 1): IAGP from ClinVar PMID:28492532
- VPS35 (VPS35 retromer complex component): IAGP from ClinVar PMID:21763482
- REL (REL proto-oncogene, NF-kB subunit): EXP from CTD PMID:31481676
- APOD (apolipoprotein D): EXP from CTD PMID:21688324
- DEPDC5 (DEP domain containing 5, GATOR1 subcomplex subunit): IAGP from ClinVar PMID:25741868
- HIVEP2 (HIVEP zinc finger 2): IAGP from ClinVar PMID:12527760
- ALS2 (alsin Rho guanine nucleotide exchange factor ALS2): IAGP from ClinVar PMID:32581362
- PSEN1 (presenilin 1): IAGP from ClinVar PMID:24121961
- ATP13A2 (ATPase cation transporting 13A2): IAGP from ClinVar PMID:16964263; IAGP from ClinVar PMID:25741868
- SLC39A14 (solute carrier family 39 member 14): EXP from CTD PMID:36152728
- TYROBP (transmembrane immune signaling adaptor TYROBP): IAGP from ClinVar PMID:17576681
- CACNA1G (calcium voltage-gated channel subunit alpha1 G): IAGP from ClinVar PMID:25741868
- ATP7B (ATPase copper transporting beta): IAGP from ClinVar PMID:25741868

Identifier: DOID:9000831
Synonyms: Antiorthostatic Hypokinesia; Bradykinesia; Bradykinesias; Hypodynamia
Parent terms: is a Dyskinesias
